# imaginal disc-derived appendage morphogenesis (GO:0035114)

Organism: Drosophila melanogaster
Source: FlyEnrichr library GO Biological Process 2018
Set type: genes annotated to a Gene Ontology biological process

Genes (140):
al, alph, aos, ap, ara, ash2, ast, Asx, babo, Bap170, bi, bowl, brk, brm, bs, btd, Bx, by, C15, cg, CG42674, Chd1, Chi, ck, cnk,
cos, crol, CSN8, ct, ctp, Cul3, cv-2, Dad, dan, danr, disco, Delta, Dlip3, Dok, dpp, Dr, Drak, drk, ds, Duox, dve, dy, e(y)3, EcR, ed,
Egfr, Exn, eyg, fbl, Fhos, flw, fng, frc, fry, ftz-f1, Galphas, Gclc, GEFmeso, Gug, Hs3st-B, hyx, if, jumu, kn, ksr, lbe, lft, Lim1, ltl, lz,
m, Mad, mam, Med, mirr, mor, Mrtf, msk, mwh, MYPT-75D, N, neur, nmo, osa, p38b, Pak, pan, Pcyt1, Pka-C1, Pka-C3, pnt, polybromo, Poxn, Ppat-Dpck, Ppcs,
Pura, Raf, rept, rho, Rho1, RhoGAP15B, RhoGAP16F, RhoGAP19D, RhoGAP54D, RhoGAP68F, RhoGAP71E, RhoGAP92B, RhoGEF64C, rl, rn, S, sax, sbb, sd, Ser, SMC3, Smox, Sos, Sp1, spi,
Src42A, ss, Stat92E, Stim, svr, tnc, trc, trio, Trl, Ubx, unk, vg, wls, wmd, zfh2
